Borreliella bavariensis PBi: curated Gene Ontology annotations
Source: UniProt-GOA
Evidence codes: ISS sequence or structural similarity

glycerol kinase activity (molecular function, GO:0004370)
- glpK (Glycerol kinase): enables, ISS

glycine-tRNA ligase activity (molecular function, GO:0004820)
- glyQS (Glycine--tRNA ligase): enables, ISS

protein dimerization activity (molecular function, GO:0046983)
- glyQS: enables, ISS

glycerol metabolic process (biological process, GO:0006071)
- glpK: involved in, ISS
